quinone binding
Rattus norvegicus, Gene Ontology annotations

Binding to a quinone, any member of a class of diketones derivable from aromatic compounds by conversion of two CH groups into CO groups with any necessary rearrangement of double bonds.

Identifier: GO:0048038
Parent terms: is a small molecule binding
Child terms with annotated genes: ubiquinone binding (7)
Aspect: molecular function
Evidence codes: IBA biological aspect of ancestor; IEA electronic annotation; IPI physical interaction; ISO sequence orthology; ISS sequence or structural similarity

Genes annotated directly (5):
- Etfdh (electron transfer flavoprotein dehydrogenase): enables, ISO
- Aoc3 (amine oxidase, copper containing 3): enables, IEA; ISO; ISS PMID:9653080
- Hsd17b8 (hydroxysteroid (17-beta) dehydrogenase 8): enables, IBA
- Cbr4 (carbonyl reductase 4): enables, ISS; IBA; IEA; ISO
- Dhodh (dihydroorotate dehydrogenase): enables, IPI with atovaquone, EC 1.3.5.2 [dihydroorotate dehydrogenase (quinone)] inhibitor PMID:15044733

Genes annotated directly: enables, IEA (6):
- Doxl2 (diamine oxidase-like protein 2)
- Doxl1 (diamine oxidase-like protein 1)
- Ndufs7 (NADH:ubiquinone oxidoreductase core subunit S7)
- Aoc1 (amine oxidase, copper containing 1)
- Svs1 (seminal vesicle secretory protein 1)
- Ndufs2 (NADH:ubiquinone oxidoreductase core subunit S2)

Further genes annotated to more specific terms (5):
- Coq10a (coenzyme Q10A)
- Coq10b (coenzyme Q10B)
- mt-Nd4 (NADH dehydrogenase 4, mitochondrial)
- Sdhb (succinate dehydrogenase complex iron sulfur subunit B)
- Sdhd (succinate dehydrogenase complex subunit D)
